channel activator activity
Xenopus tropicalis, Gene Ontology annotations

Direct interaction with a channel (binding or modification), resulting in its opening. A channel catalyzes energy-independent facilitated diffusion, mediated by passage of a solute through a transmembrane aqueous pore or channel.

Identifier: GO:0099103
Synonyms: channel gating activity
Parent terms: is a channel regulator activity; is a transporter activator activity
Child terms with annotated genes: potassium channel activator activity (1)
Aspect: molecular function
Evidence codes: ISS sequence or structural similarity

Genes annotated directly (1):
- smdt1 (single-pass membrane protein with aspartate-rich tail 1): enables, ISS

Further genes annotated to more specific terms (1):
- lrrc52 (leucine rich repeat containing 52)
